multiple spine synapse organization, single dendrite
Sus scrofa, Gene Ontology annotations

A process that is carried out at the cellular level which results in the assembly, arrangement of constituent parts, or disassembly of a synapse between a multiple synapse bouton and a single dendrite.

Identifier: GO:0150090
Parent terms: is a multiple spine synapse organization
Aspect: biological process
Evidence codes: IEA electronic annotation

Genes annotated directly (1):
- CX3CR1 (C-X3-C motif chemokine receptor 1): involved in, IEA
